PMC5094973-oncotarget-07-35932-s004.xlsx-c2 Cp Biocarta V4 0 symbols-NFKB1 NFKB1
Homo sapiens, Enrichr library Rummagene transcription factors

Study: PMC5094973
Set type: gene sets mined from supplementary tables of open-access papers
Resource: https://rummagene.com/

Genes (132):
FZD1, ECSIT, RAC1, MKNK1, STAT5B, PRKAA2, GNAI1, PIK3CA, CDK4, MARCKS, EIF4A2, TRAC, LIMK1, PTPN6, NGFR, CCR5, PDE2A, TIMP3, HCK, CARM1, ACTN3, IL10, PIK3CG, INS, CDK5,
ARFGEF2, ATM, TRA, CD247, IL4, PTPRC, ESRRA, PRKAR2A, UTRN, LDHA, TRB, CDK1, STAT1, ARPC3, TGFB3, NFKBIA, TRBC1, MAPK3, CFLAR, EIF4G1, FAS, MAP3K14, SMAD5, JAK1, LMNB1,
LEF1, CAPNS2, C4A, PRKACB, PTK2, SRA1, IGF1R, USH1C, NUMA1, NR1H3, NME2, CCND1, DIAPH1, B2M, POLR2A, SMPD2, ELK1, TGFBR3, NME2P1, ARHGEF15, ITGAX, C4B, GNAS, CD3G, CDC25B,
TRAF2, EIF4E, FOS, NFKB1, AKT1, NME1-NME2, C4B_2, GRB2, RAD1, HSPB2, PTPN7, CREBBP, TRBC2, PTEN, PITX2, PTK2B, AKAP9, KITLG, ITGB2, ARF1, RHOA, ARHGAP4, PRKAR1B, CAMKK2, SERPINC1,
TNFAIP3, CASP3, IL11, PPP3CC, MAP2K4, JAK2, TLR4, IFNB1, STAT6, STAT2, CDK2, UBA1, TNFSF11, SKIL, IL5, AXIN1, NFATC3, GNGT1, PPP2CA, IL4R, RPS6KB1, KLKB1, C7, HDAC2, PLAU,
MTA1, IL2RA, RIPK1, PLCG1, KCNIP3, CDK6, SPTAN1
